Disease: ocular hypotension
Species: Caenorhabditis elegans
Database: Alliance of Genome Resources disease annotations
Description: Abnormally low intraocular pressure often related to chronic inflammation (uveitis).
Identifier: DOID:790
Synonyms: hypotony of eye; ocular hypotony
Parent terms: is a eye disease
Evidence codes: IEA electronic annotation

Associated genes (1):
- acn-1 (Inactive angiotensin-converting enzyme-related protein): implicated via orthology, IEA based on Ace (Rno)
